microRNA set: cellular response to nitrosative stress (GO:0071500)
Species: Mus musculus
Database: miEAA, GO Annotations indirect mature

microRNAs (15):
mmu-miR-149-5p, mmu-miR-3100-3p, mmu-miR-3105-5p, mmu-miR-335-3p, mmu-miR-342-3p, mmu-miR-377-3p, mmu-miR-425-5p, mmu-miR-466f-3p, mmu-miR-466f-5p, mmu-miR-466q, mmu-miR-467f, mmu-miR-542-3p, mmu-miR-669c-3p, mmu-miR-672-3p, mmu-miR-704
